Organism: Mus musculus
Source: Gene Ontology annotations
Aspect: biological process
Evidence codes: ISO sequence orthology

Genes annotated directly (1):
- Dld: involved in, ISO

GO term: dihydrolipoamide metabolic process
The chemical reactions and pathways involving dihydrolipoamide, the reduced form of lipoamide, produced as an intermediate in the reactions in which lipoamide acts as a cofactor.
Identifier: GO:0051068
Synonyms: dihydrolipoamide metabolism; dihydrothioctamide metabolic process; dihydrothioctamide metabolism
Parent terms: is a sulfur compound metabolic process
